negative regulation of endothelial cell differentiation (GO:0045602)
Rattus norvegicus, miEAA, GO Annotations indirect mature

microRNAs (5):
- rno-miR-652-3p
- rno-miR-200b-3p
- rno-miR-429
- rno-miR-200a-3p
- rno-miR-200c-3p
